PRDM10 (PR/SET domain 10)
Homo sapiens, ChEA3 tissue library, brain

Content: genes co-expressed with the factor in samples of this tissue

Co-expressed genes (300):
IL17REL, CTD-2182N23.1, SLC66A1LP, ADGRF5P2, IGKV1OR-3, OGA, RPL7P20, DNHD1, OR5P1P, DDX17, RCBTB1, OGT, SNRPGP4, PAFAH1B2, SLC25A6P4, SERTM2, EIF4G2, CEP170, WDPCP, TSPYL1, RNF38, SMG1, NBEA, TNKS2, ZDHHC2,
NR2C2, NFAT5, POGZ, UBA6, GRIA1, YWHAZ, SOS2, ME3, RP11-557F20.2, MPDZ, SLC38A2, TTC3, RIMKLB, OR7E2P, CDC42BPA, RP11-680G24.4, ARHGAP21, RP5-849H19.2, ABI2, TAOK1, CLASP2, PDCL3P6, MATR3, EIF4A2, MARCHF6,
SFT2D2, EPHA4, SLN, CICP24, SESN3, ADD2, TNIK, MACF1, ANXA9, HNRNPA1P49, BIRC6, SUB1, INPP4A, SEL1L, SEPTIN7, ZKSCAN8, UBE3A, RAPGEF2, OBSCN, LSAMP, ADAR, USP9Y, C2CD5, ZYG11B, EIF4E,
DDX6, WDFY3, PJA2, DIP2B, GNG2, HMGCS1, HUWE1, CCSAP, ZNF532, PUM2, YPEL5, ERMP1, HSPA13, BMPR2, CKAP5, ARL6IP1, KCNG3, CELF2, PRKAR1A, HERC1, RB1CC1, RELCH, GNAQ, PTPN4, PUS7L,
DDX3X, PCMTD2, GRIP1, UBR4, CTTN, DYNC1H1, PPM1A, ZDHHC17, PPIP5K1, RFX3, MAP2, PKD1P6, TENM1, UBE2H, USP9X, RP11-567O18.1, DCTN5, FAM234B, PTPRD, GTF2IP4, RGPD6, CDS2, ZNF638, KIF5C, LDHB,
ANKRD17, RANBP2, ANK2, RTN4, RUFY3, SPATS2, ZSCAN30, FNIP1, PAPOLA, TLL1, PCMTD1, FUT9, YEATS2, RAP2A, MMP16, ACTB, NECAP1, CAMSAP2, TMEM132B, POLR2B, SLC25A46, BTBD1, SHANK2, ATXN10, ZNF106,
HECTD2, ABCB7, RBM5, SATB1, ZMYM2, PARP6, SPTAN1, RP3-403A15.5, FEM1B, PIKFYVE, GFM2, STXBP5, IPO7, CPEB4, GPD2, ATP2B4, CNR1, IBTK, PRKCA, FBXO11, RALGAPA1, ATL3, KALRN, TANC2, NCKAP1,
CACNA2D1, PPP1R12A, ANKRD28, PTPRG, ATP6V1A, ACACA, FAM171B, ROBO2, KIDINS220, FARP1, WAC, HECTD4, MED13, ARID1B, FRY, ARHGEF7, BRAF, ARF6, ETF1P1, MED13L, TRIM2, CYP2E1, SPIRE1, ZFYVE16, RAB6A,
EDEM3, MON2, ZNF337, NTRK3, AP1G1, SERINC1, TOP2B, UBE4A, GLCE, SEMA6A, ETV1, CTNND1, HIPK3, PPP4R3A, CAP2, HELZ, TBC1D9, MAT2A, MCFD2, NF1, ALS2, SH3BP5, GPR137C, APOB, PTPRS,
SP3, GRIK2, PTEN, DLG2, HSD17B4, CELSR3, PAPSS1, TFPI, RAB30, GAREM1, ZMYND11, WDR47, INTS6, KMT2D, CLASP1, HECTD1, RALGAPB, MAPK8, SGO1P1, SLC2A3P4, DDX5, CHL1, CHD9, PRELID1P3, DDX3Y,
RTL6, TBC1D8, USP32, MTCL2, ALX3, TRIO, PRRC2B, EPS15, G3BP2, TSPAN5, CLVS2, AARS1, SKP1, ZBTB41, CLCN3, SLC44A1, PCDHB17P, CEMIP2, REV3L, PDE4DIP, CAPS2, SMG1P3, BNIP3L, FRK, TMEM33,
ARHGEF12, KIF21B, FOXD3, WASH5P, ERCC6, WNK1, AMER2, CCDC82, NUDT3, SACS, RABGAP1L, PGAP1, FAM199X, UBR3, ATP9A, LONRF2, ZRANB2, LRP8, MTSS1, NDUFA3P1, TIGD1, USP33, NUMA1, BOD1L1, NSUN7
